Organism: Homo sapiens
Source: Enrichr library Azimuth 2023
Set type: marker genes of a cell type
Resource: https://azimuth.hubmapconsortium.org/

Genes (9):
SPARC COL1A2 CALD1 TAGLN LUM C1S IGFBP7 DCN MGP

Set: Lung V2 (HLCA)-ann Level 1-Stroma
